# Brooke-Spiegler syndrome

Organism: Mus musculus
Source: Alliance of Genome Resources disease annotations
Evidence codes: IEA electronic annotation

A skin disease that is characterized by the development of several types of tumors from the skin, has material basis in heterozygous mutation in the CYLD gene on chromosome 16q12.

Associated genes (1):
- Cyld (CYLD lysine 63 deubiquitinase): implicated via orthology, IEA based on CYLD (Hsa)

Identifier: DOID:0050693
Synonyms: Ancell-Spiegler cylindromas; BRSS; BSS; CYLD cutaneous syndrome; dermal eccrine cylindroma; familial cylindromatosis
Parent terms: is a autosomal dominant disease; is a Skin Neoplasms; is a Hereditary Neoplastic Syndromes
